# Golgi lumen

Organism: Caenorhabditis elegans
Source: Gene Ontology annotations
Aspect: cellular component
Evidence codes: IC inferred by curator; IEA electronic annotation

The volume enclosed by the membranes of any cisterna or subcompartment of the Golgi apparatus, including the cis- and trans-Golgi networks.

Genes annotated directly (3):
- C56C10.9 (45 kDa calcium-binding protein): located in, IEA
- hst-3.1 (Sulfotransferase domain-containing protein): located in, IC PMID:19920077
- hst-3.2 (Sulfotransferase domain-containing protein): located in, IC PMID:19920077

Identifier: GO:0005796
Synonyms: Golgi apparatus lumen
Parent terms: is a intracellular organelle lumen; part of Golgi apparatus
